# regulation of phosphate metabolic process (GO:0019220)

Organism: Saccharomyces cerevisiae
Source: YeastEnrichr library GO Biological Process 2018
Set type: genes annotated to a Gene Ontology biological process

Genes (9):
- PHO92 (mRNA-binding phosphate metabolism regulator)
- KCS1 (inositol polyphosphate kinase KCS1)
- PHO2 (Pho2p)
- TAP42 (Tap42p)
- TSC11 (TORC2 complex subunit TSC11)
- PHO85 (cyclin-dependent serine/threonine-protein kinase PHO85)
- PHO80 (Pho80p)
- PHO4 (phosphate-sensing transcription factor PHO4)
- RSP5 (NEDD4 family E3 ubiquitin-protein ligase)
